GO term: glutamate receptor activity
Species: Arabidopsis thaliana
Database: Gene Ontology annotations
Description: Combining with glutamate and transmitting the signal from one side of the membrane to the other to initiate a change in cell activity.
Identifier: GO:0008066
Parent terms: is a transmembrane signaling receptor activity
Child terms with annotated genes: glutamate-gated receptor activity (1)
Aspect: molecular function
Evidence codes: IMP mutant phenotype; ISS sequence or structural similarity

Genes annotated directly (2):
- GLR3.4 (glutamate receptor 3.4): enables, IMP PMID:18162597
- GLR3.3 (glutamate receptor 3.3): enables, IMP PMID:18162597

Genes annotated directly: enables, ISS (18):
ATGLR1.2, GLR1.1, GLR1.3, GLR1.4, GLR2, GLR2.1, GLR2.2, GLR2.3, GLR2.4, GLR2.5, GLR2.6, GLR2.7, GLR2.8, GLR2.9, GLR3.5, GLR3.6, GLR5, GLUR2
